Organism: Drosophila melanogaster
Source: FlyEnrichr library GO Biological Process GeneRIF
Set type: genes linked to the term through PubMed papers that mention both

Genes (13):
- N (Notch)
- hop (hopscotch)
- wg (wingless)
- eya (eyes absent)
- emc (extra macrochaetae)
- ato (atonal)
- Atg9 (Autophagy-related 9)
- Traf6 (TNF-receptor-associated factor 6)
- dome (domeless)
- wdp (windpipe)
- Tnks (tankyrase)
- Atac2 (Ada2a-containing complex component 2)
- LIMK1 (LIM domain kinase 1)

Set: negative regulation of stem cell proliferation (GO:2000647)
